GO0043101 purine containing compound salvage
Homo sapiens, miEAA, miRWalk GO mature

microRNAs (23):
- hsa-let-7a-5p
- hsa-let-7b-5p
- hsa-let-7e-5p
- hsa-miR-1-3p
- hsa-miR-10a-5p
- hsa-miR-124-3p
- hsa-miR-128-3p
- hsa-miR-1296-5p
- hsa-miR-133a-3p
- hsa-miR-148b-3p
- hsa-miR-15b-5p
- hsa-miR-16-5p
- hsa-miR-186-5p
- hsa-miR-193b-3p
- hsa-miR-196a-5p
- hsa-miR-24-3p
- hsa-miR-30c-5p
- hsa-miR-324-3p
- hsa-miR-335-5p
- hsa-miR-34a-5p
- hsa-miR-484
- hsa-miR-939-5p
- hsa-miR-98-5p
